GO term: lysophosphatidylethanolamine acyltransferase activity
Species: Aspergillus nidulans FGSC A4
Database: Gene Ontology annotations
Description: Catalysis of the transfer of acyl groups from an acyl-CoA to lysophosphatidylethanolamine.
Identifier: GO:0071618
Parent terms: is a lysophospholipid acyltransferase activity
Aspect: molecular function
Evidence codes: IEA electronic annotation

Genes annotated directly (1):
- ANIA_06530 (lysophospholipid acyltransferase): enables, IEA
